Organism: Candida albicans SC5314
Source: Candida Genome Database phenotype annotations

Genes whose perturbation gives this phenotype (1):
- SKN1 (Skn1p): null, homozygous diploid, classical genetics PMID:9079924

Phenotype: chemical compound accumulation: normal (beta-D-glucan)
Parent terms: is a chemical compound accumulation: normal
